Gene list: SRPX2
Species: Homo sapiens
Database: Harmonizome dataset Pathway Commons Protein-Protein Interactions
Description: sushi-repeat containing protein, X-linked 2. This gene encodes a secreted protein that contains three sushi repeat motifs. The encoded protein may play a role in the development of speech and language centers in the brain. This protein may also be involved in angiogenesis. Mutations in this gene are the cause of bilateral perisylvian polymicrogyria, rolandic epilepsy, speech dyspraxia and mental retardation. [provided by RefSeq, May 2010] (NCBI Entrez Gene Database, 27286)
Link: http://www.ncbi.nlm.nih.gov/gene/27286
Set type: interacting protein
Association: protein-protein associations from low-throughput or high-throughput protein-protein interaction data
Measurement: association by data aggregation

Genes (4):
- ADAMTS4 (ADAM metallopeptidase with thrombospondin type 1 motif 4)
- CTSB (cathepsin B)
- HGF (hepatocyte growth factor)
- PLAUR (plasminogen activator, urokinase receptor)
